# transcription regulator complex

Organism: Xenopus tropicalis
Source: Gene Ontology annotations
Aspect: cellular component
Evidence codes: IBA biological aspect of ancestor; IEA electronic annotation; ISS sequence or structural similarity

A protein complex that is capable of associating with DNA by direct binding, or via other DNA-binding proteins or complexes, and regulating transcription.

Genes annotated directly (5):
- med25 (mediator complex subunit 25): part of, IEA; IBA
- pbx1 (pre-B-cell leukemia homeobox 1): part of, ISS; IEA
- epas1 (endothelial PAS domain protein 1): part of, IEA; IBA
- pou5f3.2 (POU class 5 homeobox 3, gene 2): part of, ISS; IEA
- pou5f3.3 (POU class 5 homeobox 3, gene 3): part of, ISS; IEA

Genes annotated directly: part of, IEA (36):
e2f4, bmal2, smad9, e2f8, rbpj, pou5f3, e2f7, maff, ascl4, e2f5, nfyc, smad7, taf4, bmal1, mafk, smad10, smad6.2, smad4, clock, ascl3, e2f6, ncoa1, smad2, smad6, arnt,
nfyb, arnt2, tfdp1, pasd1, taf4b, smad1, e2f3, tfdp2, npas2, e2f1, smad3

Genes annotated directly: part of, ISS (5):
- lbx1 (ladybird homeobox 1)
- pbx2 (pre-B-cell leukemia homeobox 2)
- pou2f1 (POU class 2 homeobox 1)
- sia1 (siamois homeodomain 1)
- tcf7l1 (transcription factor 7 like 1)

Genes annotated directly: part of, IBA (63):
atf7ip atf7ip2 crebbp dach1 dach2 ep300 gps2 hif1a jun junb jund jund.2 ldb1 ldb2 limd1 LOC100491613 LOC100492197 LOC100494833 LOC100497230 LOC105945434 LOC108647836 LOC116406440 med23 mideas ncoa6
nfat5 nfatc2 nfatc3 nfatc4 npas4 nr4a1 nr4a3 rara rarb rarg rbl1 rbl2 rcor1 rcor2 rcor3 six1 six2 six3 six4 six6 ski skil skor1 skor2 sub1
tcf12 tcf3 tcf4 tead1 tead2 tle1 tle2 tle4 trerf1 wtip yy1 znf367 znf410

Further genes annotated to more specific terms (133):
taf12, pparg, creb1, gtf2h2, gtf2h5, taf9b, gtf2e2, gtf3c1, lef1, rb1, myod1, ppara, snapc4, stat3, runx1, rbbp4, nr5a2, taf11, max, chd4, taf1, pou6f2, med15, med17, snapc3,
myf6, rxrg, pou3f3, gtf3c6, bcl9, taf10, pou6f1, mta1, tcf7l2, brf2, stat2, myc, foxh1, dr1, taf6, lin52, myog, ppard, pou2f3, gtf2e1.2, taf8, gatad2b, med14, hdac3, nr1h2,
ddit3, taf5l, gtf3c3, stat3.2, taf3, gtf3c2, gtf2h3, nr5a1, stat4, lin9, gatad2a, mta2, pou3f1, myf5, med6, rbbp7, taf7L, ercc3, nr1h5, gtf2h4, gmnn, gtf2e1, insm2, tbp, pou2f2,
tcf7, med26, pou3f2, taf6l, rest, mnat1, nfya, snapc1, prdm10, thra, taf1d, nr1h4, atf4, gtf2a1l, med8, vegfd, gtf2a1, gtf2h1, bcl9l, LOC101730723, gtf3c4, taf1a, hdac2, drap1, stat1,
cdk7, gtf2f2, taf1b, rxrb, ccnh, pou1f1, pou4f3, bdp1, gtf3c5, med4, stat6, med18, insm1, chd3, hdac1, pou4f2, pou4f4, tbx6, gtf2f1, cbfb, chd5, taf5, taf2, pou4f1, lin37,
taf13, gtf2a2, atf1, dlx4, rxra, stat5b, thrb, depdc1

Identifier: GO:0005667
Parent terms: is a protein-containing complex
Child terms with annotated genes: RNA polymerase I transcription regulator complex (3); NuRD complex (11); transcription repressor complex (13); snRNA-activating protein complex (3); RNA polymerase II transcription regulator complex (122); RNA polymerase III transcription regulator complex (9); CHOP-ATF3 complex (1)
